Organism: Homo sapiens
Source: GTRD 20.06 (part 1 of 8)
Method: at least one ChIP-seq meta-cluster of the factor in the promoter, -1000 to +100 bp from the transcription start site

Bound genes (21285):
LOC101927609, GSK3B-DT, NECTIN1, PSMA3, SLF2, ASPM, ENSG00000230866, ATP6V1G2, ST8SIA6, RPAP3, Z98752.4, ENSG00000248101, HSPA5-DT, TMEM260, H2BC18, MAP1LC3B, MAP7, AC093010.2, NEK7, MMP3, RAB42, PRPF6, AL353622.2, SPRY4, ENSG00000258507,
DCAF12, SNORD55, ENSG00000279412, ENSG00000267168, ENSG00000228393, TRBV10-3, ENSG00000063587, ENSG00000233723, SNORA13, MNAT1, PCDHGB5, ZNF670, RPL12P7, LINC02098, OGDHL, OLFM3, LRRTM4, UBXN4, SLC39A2, AMD1, WDR87, MAHAC, NEIL3, THOC3, GLB1L3,
TIPE1, MRPL46, PTPRJ, NACA, GNG13, ENSG00000241889, SLC38A2, CCT7, SLC25A12, THBS3, SLC39A8, ENSG00000235763, KXD1, TRAPPC3, CIRSR, KPNB1-DT, CRTC3, ENSG00000231622, MIAT, OTUD6B, U2SURP-AS1, OR8J1, MIR1260B, SNORD104, VTRNA1-1,
ZIC3, TMEM185B, PNISR, TLR3, PRSS2, LINC01518, TGFBI, PARD6B, PDGFRB, AL355802.3, ENSG00000228616, CA10, AC005154.4, APTX, EMX1, EPC2, GOLPH3L, ENSG00000227038, ACSS2, ATP2C2-AS1, YIPF3, PRKRIP1, GORAB, LUZP1, PICALM,
ENSG00000276784, IGF2BP2-AS1, SIPA1L3, ARMH1, ZFYVE1, NSUN7, AL121761.1, RNY3P11, AL356488.2, NPC2, ITPRID2, MAD2L2, ENSG00000259854, AP000944.1, QRFP, MEF2C, ENSG00000258038, LOC105369306, HINFP, ACTL6B, NAP1L4, ARID2, ENSG00000267604, NATD1, CHMP6,
ENSG00000226133, FTX, THAP4, ZNG1C, PPP3CC, CEP95, SYT14, TCERG1, AC007848.2, RANBP10, SASH1, ERAP1, CEBPZ, CAMSAP2, OPTN, ENSG00000275646, ENSG00000249623, P3H2, WIPI2, ENSG00000233695, ENSG00000258595, DENND4C, MINDY2, SEC24C, KIF1B,
ERG, KPNA6, TGM5, SNAP23P1, ELAC1, RNU6-197P, RBBP5, TRPM3, AP006748.1, ZNF396, AC012313.7, ENSG00000156273, MID1IP1, AC130650.2, ANKLE2, ELANE, DBIL5P, FOXD3-AS1, ENSG00000249774, GRWD1, ERLN, TPGS2, MAGED2, NAALADL2, TADA2B,
AKIP1, MCM3AP, TNKS2, FARS2, HEYL, MCM3, FBXL5, MAP7D1, TADA3, MEGF6, KCNK12, USP31, ENSG00000203321, AC007405.3, ZNF564, BET1L, AC027763.2, ENSG00000282413, NIT1, AFF4, ENSG00000228265, TELO2, ENSG00000266149, LOC105372424, AL354892.1,
PHYH, CBY1, ENSG00000259349, HNRNPH3, RNU6-1177P, RWDD2A, HYLS1, WSCD2, AC012615.1, MAGOH, AL161756.1, RNF2, ST6GAL1, AL157392.3, ARHGAP31-AS1, CDS1, ENSG00000232104, MIR3622B, AC092807.3, FAM225A, DYRK2, AC083900.1, RPS17, PNPO, SNORD118,
INPP5B, GRINA, IDH3A, ZFR, VPS26A, LINC02458, CRTC3-AS1, ZNF678, LINC01270, ENKUR, CBX4, MICALL1, ZNF614, AC110285.6, MRPS18A, ENSG00000253784, CHI3L2, LCLAT1, NOVA2, ENSG00000228750, MAN2B1, CFAP161, ENSG00000228506, ENSG00000256377, LARS2,
NBR2, PTPN13, PWWP2B, DCUN1D3, ENSG00000262708, MIR3153, AC015795.1, SPNS1, ENSG00000251604, BOC, LINC00851, SSH2, RIMS1, TTC4, UGT2B7, TMEM101, NPTX1, HIVEP2, NDRG2, TRBV13, AC128709.1, MARCHF4, TNFSF13, BCKDHB, AC118755.1,
TPX2, RBBP6, PAX8-AS1, PACSIN2, KLHL27, ENSG00000267446, WNT6, MCM8-AS1, TRHDE, GTF2I, PEDS1, HAUS4, CLPX, FDFT1, NPFF, PRRG4, ENSG00000239405, TEDC2, ACTA1, SLITRK6, AL162582.1, RN7SKP2, SLC25A13, WDR17, ENSG00000227068,
LOC124903670, RADIL, ENSG00000280186, ENSG00000238164, ECH1, CIMAP3, TSLIG2, IER5L, ENSG00000228404, MELTF, MRPL52, SLC10A7, TMEM198, FMO4, ENSG00000196085, ERICH5, MORN2, ACTR3, OR2B11, MTFR1, ENSG00000203709, APBA2, DBF4, ZNF66, ZNF764,
MDN1, TXLNA, ENSG00000236068, ENSG00000261029, AC005162.2, AC017104.1, BCDIN3D-AS1, IPO4, FH, PRRG1, NPW, ASS1, DOCK2, CCDC9B, IL12A-AS1, RN7SL2, CDH13, SP4, AC126696.1, AL592494.2, TIMM23, RNA5SP85, NR4A1, JPX, EEF1GP3,
AC004771.4, C8G, SLC3A2, KRTAP4-2, FBXO21, ENSG00000167774, CACFD1, ZNF771, SCAMP1, MAP7D2, CD163L1, DECR2, ZNF263, AGPAT5, CFAP276, C17orf75, MT-ND1, IGBP1, DIS3L, CHPF2, ENSG00000228350, TEX15, TCP11L2, TESK1, GPATCH11,
COL6A3, PPIL4, RHOXF1-AS1, FBXO48, ENSG00000228848, COL22A1, DUSP28, LOC105375635, ENSG00000231169, KHDRBS3, SLC7A5, MCM2, TSSK6, AC010913.1, MICU3, DNAJA3, PLAAT1, ABITRAM, ENSG00000262728, ENSG00000283635, RNU6-394P, ENSG00000259251, LDAH, GOLGB1, STAG1,
MS4A5, AASDH, NPHP3, PLEKHG4, MESP2, STK4-DT, ALG9, KRT75, ANAPC15, ENSG00000255339, ENSG00000275693, BMF, HACD2, AL365436.2, BCORL1, CDC6, LOC107984643, N4BP2L2, ENSG00000266885, C5orf15, HIGD1A, TJAP1, NUDT2, SNRPD2, AC005703.2,
EVL, PUM1, DNAJC19, LINC02901, EIF1AD, SGTA, WDR31, ZBTB1, TEKT2, DUSP5, AATF, SMIM26, MACO1, PRPF18, EYA1, OTOGL, MON1B, ASPSCR1, ENSG00000278513, RNU2-17P, NME4, POLR1A, SLC7A11-AS1, RAB8A, DERL2,
BZW1-AS1, RAB30, CPS1, SNCAIP-AS3, ANO4, TTC36, HMBS, LOC105372524, ENSG00000250103, IL32, ENSG00000271443, FIGN, SEC24A, PDLIM1, TNFRSF10D, ADPGK, ARHGEF4, RHOB, HAVCR2, LINC02774, UBE3C, ZNF382, LNP1, KIAA0753, LSM14B,
C11orf98, IL12A, SLC61A1, ENSG00000253702, PRKG1, RPUSD3, AL606970.1, RFX6, ENSG00000242737, LEFTY1, AL137009.1, GJA1, C11orf58, MOCS3, GGACT, AMZ2, RAB30-DT, GJC3, RABGEF1, ENSG00000116957, FPR1, CRCP, GACAT3, PRO1804, RAP1GAP,
PGAP6, RABGEF1P1, DRC12, CMAHP, DCTN6-DT, PRKACA, LINC00877, LINC02343, HPSE, ENSG00000279422, ENSG00000273025, NDUFV1-DT, PDIK1L, ADO, MFSD1, ENSG00000277830, GMFB, FASTKD1, KRABD1, ROCK1P1, CHD1L, ENSG00000256221, ALX4, DPY19L4, ATG4A,
PEF1, RPL26L1, TPM2, AC121338.2, AC018730.1, ENSG00000273167, DAD1, ENSG00000237945, AL807752.3, TCEA1, AC009163.7, AL138690.1, USP12, RNU6-8, MB21D2, KIF21B, PRDX6, ENSG00000257062, WNT2B, RAB20, PDE6B, ACTMAP, CCDC127, PXK, TMEM150A,
RN7SL181P, MED28, NCAPH, LRRN3, AC133550.3, RCHY1, DLC1, ZNF276-AS1, SNORD50B, TMEM41B, DNAJB2, RPS17P16, ENSG00000267561, DCP2, NEK2-DT, ENSG00000267385, RBMXL1, SERPINB6, MYO6, AP000936.1, FLCN, SLC1A3, CCDC33, MIR25, ENSG00000262678,
PEX19, DVL2, SANBR, RIC3, ENSG00000279161, PLD3, RFX7, AC104961.1, MRPL35, CRNKL1, LINC01149, G2E3-AS1, SYNPO, ZNF845, ENSG00000254363, AL121892.1, DCHS2, ACBD4, PEBP4, PRMT7, YBX2, RBIS, GLB1L, HCFC1R1, RANBP3,
UBE2WP1, TMEM258, ENSG00000239445, FBXO42, LRRC56, AMN1-AS1, AC016738.1, ZNF385B, KRT8P15, ERMAP, ENSG00000232698, NECAP1, AL451069.2, CYB5B, SERINC4, ZNF25-DT, FLVCR1, PSD3, CPM, RPL19P14, LOC105372295, MLLT6, LIFR, TIPE3, H2AC12,
ZNF10, WIPI1, DPM1, CD47, ENSG00000260213, NUDT15, AC125494.1, SIRLNT, PGP, PDIA5, SMC1B, STRIT1, AL662791.1, INTS6L-AS1, LOC105377261, LMX1B-DT, ROSSALIND, TMEM140, PAFAH2, AC124045.1, SCYL3, AL513324.1, AFG2B, COX7A2, FBXO36,
ZMAT3, AC008060.2, COMMD3-BMI1, TSHZ3, QTRT1, YJU2, LOC127814295, MLLT10, AC108134.3, DHRS12, ATAD2B, GBA1, ENSG00000271918, WBP2NL, ENSG00000258728, RAP2C-AS1, ATRN, PYROXD2, OTULINL, TMEM37, LYSMD2, RRM2, TRAV36DV7, RNU6-89P, MIR3659HG,
MVB12B, SPTY2D1, DYNLT2, CCDC9, NUDT7, TMEM141, C3AR1, DENND2C, HDHD2, MRPS7, PPFIA1, ENSG00000179141, TBCCD1, TATDN1, TMEM67, MYB, CASC3, IMMP2L, RPS27AP6, MMAB, ZNF585B, NEURL4, MRTO4, MRFAP1, KLHDC10,
CNOT1, AL022313.2, TFF3, TMEM218, ENSG00000283460, ENSG00000239926, PPP6R1, ENSG00000273009, DDX27, CBX7, CST2, ELK1, SLC46A1, ATOH8, RPL7AP80, CD276, P2RX6, AC021549.1, AHI1, TRIP6, CRPPA, ZNF331, CDKN3, XIRP1, ZNF629,
ENSG00000271980, CFAP74, MISP, DNAH17, AC011491.3, ENSG00000254699, EFCAB6-DT, INTU, SOX5, LINC01003, RNF11, ZNF408, GBA2, SAMD5, LINC01229, RNVU1-22, LEPROTL1, JAGN1, RNF113A, PSD3-AS1, COQ6, MSL1, MANBA, ENSG00000233902, PSMF1,
AC093904.1, OBSCN-AS1, CFAP45, CNNM4, RIT1, GAA, ZBTB8B, WHSC1L2P, ARPC4, STEAP1, IL4R, B4GALT1-AS1, PREB, ENSG00000237259, ENSG00000219608, RNA5SP44, SLC17A5, NDFIP1, RPS4XP12, RELCH, ENSG00000224614, PLD1, NUCB1-AS1, KIF11, BCR,
AC239799.1, RNF32-DT, TTL, RAB26, UBE2D3, SRP14-DT, AIM2, ING5, SLC44A1, KRT10, OAT, MPV17, ICA1L, KITLG, EBPL, TRIM6, ZNF681, RPL26L1-AS1, CPLANE2, FBXL7, LOC100131496, UBE2L3, RNU6-884P, CXXC1, DSP,
ZNF621, PLPBP, CCDC191, PKD1-AS1, CASP1, METTL27, ROBO4, PDE3A, LINC01569, AGT, NAF1, DYNC1LI1, ENSG00000240429, EPB41L1, TXN2, ARHGAP15, GHRL, MTMR9LP, NT5C3B, ACO2, NELFE, PDE4C, RHBDF1, RABL2A, ENSG00000225727,
LOC124900372, ENSG00000237848, NR5A2, SLC25A26, ZNF787, PC, USP34, ID2, ABAT, SMIM10L1, HM13, ENSG00000282988, WNK2, CCDC142, RNU6-1106P, SUCLA2-AS1, PSMB9, PLAU, AC068483.1, LARGE1, AC119427.1, SERPINB2, BICD2, CASP9, ARL4C,
GPR37, CKLF, RNU6-1327P, RPS6KA2, NME1, LINC01968, ZNF326, SYNJ2, ENSG00000280277, ENSG00000267422, ENSG00000223847, ENSG00000277427, C9, AL137027.1, RMND5A, MRPS28, UPK3B, RHEB, AL035701.1, SEMA3E, IRS1, ZNF114, MCUB, FOXB1, MIR759,
PGBD4, RPL13, ASB8, H4C1, ZMPSTE24, MCTP2, ENSG00000277640, ENSG00000258086, ENSG00000271002, LIF-AS2, ENSG00000278865, TLK2, RNF19B, ENSG00000248778, ELOVL4, TMEM184C, DYNC2I1, SUDS3, KCTD15, ATG16L2, ENSG00000264920, AP002478.2, HCFC2, ZNF148, JRKL,
XRCC4, RTKN, AF129408.1, ATP6V1C1, FENDRR, CHRM1-AS1, ENSG00000180071, YWHAZ, IARS1, ELK4, ENSG00000255270, P2RY2, APOL6, VMAC, RBMX2, AC092435.1, SNHG28, ABR, ENSG00000250257, CDK2, LOC124905258, TMEM130, SH3GL2, ENSG00000279227, UBE2D1,
HSPBP1, CHMP2A, RNF182, FOXN3, PHF5A, ENSG00000250048, ROCK2, ATAD5, ENSG00000271380, ITPR2, MILR1, DCAF8-DT, RAP1GAP2, GAS6, CNST, ENDOG, MTND4P24, HDAC4, CORO2A, STX18, HAT1, CIAO1, ENSG00000248846, PLXND1, ZNF224,
INO80C, ENSG00000280431, CNDP2, RAB5IF, PANX2, SETD5, PRUNE2, AC010280.1, BMPR1A, ENSG00000258773, VPS13B-DT, AIRIM, SYNPO2L, PAX8, FUBP3, FLII, USP38-DT, ZNF284, ENSG00000235010, ENSG00000257599, ENSG00000235647, SLEAR, AC012501.2, AC103996.3, PLK2,
SLFN13, USP5, LY6K, RPL36, IPO13, ENSG00000224031, PTK2, AC092634.4, FSBP, ENSG00000248966, RPL4, LRRC51, BCLAF1, HDGFL3, TMOD3, AC027288.1, SURF6, ACSL5, GATAD2B, ENSG00000232928, SHISA5, ABCA4, NR3C2, ENSG00000254680, TRIM26,
ZNRF1, SREBF2, C1orf167, KRTAP27-1, TTC8, ZRANB2, CYB5R2, TWSG1-DT, RPL9P14, PELI2, LOC284788, ARL6IP1, ENSG00000272657, METTL8, ENSG00000257921, KIZ, ENSG00000253320, GRHL2-DT, RCOR3, AC008667.1, ENSG00000280852, ENSG00000122043, ENSG00000246982, SPTBN2, CSTF3,
CDSN, ENSG00000228700, AC105020.5, FRMD8, YIPF4, CPNE8, MIR7-3, GATA6-AS1, ENSG00000266929, RHOT1, DNM1, LOC124900270, STEAP3, DTNA, UCHL1-DT, IQCE, LOC124904686, TSN, AC003685.1, LINC00052, MIR6089, CINP, IFITM3, AC096920.1, ZBTB45,
ZNF283, ENSG00000235501, ENSG00000260101, ENSG00000243388, MMP11, CNN3, SLC67A1, ENSG00000267452, OLMALINC, NCOR1, RPP40, PPP4R2, SULT6B1, AL355076.2, GFM2, IGDCC4, ENSG00000267375, AC084082.1, MKX, BRD4, RAB28, LRP6, VDAC2, BCHE, TTC22,
EPHA3, GLT8D2, RPL36AL, MBTD1, AL139288.1, ASIC1, OXA1L-DT, ENSG00000260007, NDUFAF5, TNS2, CPSF1, PXMP4, HILPDA, ENSG00000275630, GLIS3, SACK1B, NAIF1, ENSG00000260899, ENSG00000280160, ENSG00000279118, LINC02950, AC005342.1, SSTR1, LINC03057, SYT1,
CACNA2D4, FAM124A, RPL39, CEBPZOS, FBXO33, MRPS24, KLHL5, ATXN10, PRDM6-AS1, TXNDC5, TRIM68, SCARB2, AL049874.3, COX10, DLGAP4-AS1, PDZD9, EPS15-AS1, LINC00501, RRAGC-DT, EXOC5, MBTPS2, UPF2, TIA1, LOC100129589, NOXA1,
ENSG00000169093, PRR7, ZBTB14, ENSG00000278922, METTL6, SNHG4, SNORD36B, MED10, MNX1, CHMP4B, ZNF239, CELF4, ENSG00000261045, ENSG00000255207, GPATCH2, ENSG00000276418, ENSG00000238166, CDK2AP2, LIN7B, ENSG00000259316, ANAPC7, FBXO39, TRUB1, RN7SL346P, BDNF-AS,
CAMKK1, ANOS1, ADGRG2, BBIP1, ENSG00000256725, SLAMF9, PAN2, ZNF746, ZBTB26, PAQR5, MT-TF, CRTAP, DDRGK1, SMARCD1, ENSG00000259467, HOXB9, ADGRL1-AS1, HGFAC, ENSG00000229931, AGTRAP, TAF6, SUZ12, ATP6V1G1P5, CEP72, TRMT44,
RPS2P46, MIA2-AS1, FAM9B, DDHD1, TMEM9B, ME1, ENSG00000275674, DBN1, MSI2, RPL23AP77, TEX261, ATP23, TIMM23B, LINC00880, AC010761.2, UNKL-AS1, HSPA13, PRPSAP2, AL158801.3, IKBIP, VASN, KCNF1, HSDL2, LOC100420647, VARS1,
ENSG00000228512, ZSCAN1, AL133215.3, MIR7845, MYOZ1, ENSG00000272693, ENSG00000264589, PSMB6, AC017083.1, AC078850.2, ARL2, CCDC197, AC104640.1, H4C5, LMLN, IL18R1, ZNF583, ZNF430, ZBED5-AS1, CKAP2L, AC134043.2, ST6GALNAC4, ZFYVE9, INTS10, UBE2J2,
SIAH2, POU3F1, MIR221, RNF141, AMN1, AL160313.1, LHFPL2, LSM11, MCM3AP-AS1, NDUFB8, RNU6-301P, PHF20L1, APOO, NUDT16-DT, FAR1, LINC01781, UBE2E3, CPQ, MCC, NBEA, S100A3, TGFBR1, PDLIM5, TMEM223, SEMA3C,
NR2C1, RPL34, ENSG00000227436, UBE2D4, ENSG00000255517, AGRN, STAT6, AC009097.4, LOC388282, FMO1, CAV2, SKA3, EME1, ACTR5, LINC00939, CCDC175, ENSG00000255432, USP54, MMP1, LHB, SALL2, OR6C70, MBD2, ENSG00000267740, PPP1R21,
SSC5D, SH3BGRL2, ANKRD44, UBE2I, AL158151.3, AC091588.2, NUP58, MMP13, TCP1, CHMP2B, LINC00310, NFE2L1-DT, SLC37A3, ENSG00000256632, TASOR, ARF5, GBP3, ENSG00000256966, FAM228B, LHX4, SLC26A4, PIBF1, AC026691.1, MIR4770, AC007637.1,
TAFA2, WFDC3, FBXO11, CEP131, ZNF174, CFAP95-DT, AC079896.1, DHX30, ENSG00000260992, GSK3A, LINC02798, ENSG00000228095, FBLN1, GUSBP2, GCN1, TMC6, TCOF1, OLFML2B, RBKS, ATP2A1-AS1, ENSG00000274594, DEXI, LCK, WIPF2, GALNT1,
LINC01285, KIF17, SNORD70B, KIF26B, KLHL38, ERLIN1, TRMT61A, AC005387.2, FAM151B-DT, RHNO1, NETO1, WWC1, WDR3, ENSG00000228322, ENSG00000261604, NPTXR, HAP1, RAB7B, PPP1R3C, BRAF, AC116036.2, SDC2, UQCRQ, MUTYH, ARPIN,
USP20, SPTBN1, PDZD8, ENSG00000279744, AC131254.2, CAAP1, ENSG00000240216, LRTM1, MIR1910, LINC02236, RPL5P28, ADA, EXT2, SCN7A, SGO1, ENSG00000204529, HMGB3, SMARCA4, BAG4, SACM1L, ENSG00000259003, PLEKHJ1, ANKRD13C-DT, ACSF3, DCUN1D5,
HCG27, CHRNB2, PDK3, ALDH2, SPAG1, ENSG00000232065, ENSG00000249673, POLB, AC002470.1, ENSG00000250629, CD2BP2, POLR1HASP, ADAM17, ERICH6-AS1, SP6, TMEM164, YIF1B, KCNN2, KIF2A, ENSG00000217862, MIR222, ENSG00000227110, PCYOX1, ENSG00000276089, ACTR1A,
RUNX2, EIF3G, GS1-278J22.2, PSMD4, LOC105370489, DCLK2, AC098850.2, CRBN, BCS1L, BAK1, TBC1D22B, ADGRB2, MOB3C, OOEP, CIMAP1D, ZAR1L, CCNK, PSTK, SDAD1P1, ENSG00000226314, ZNF783, RNF216P1, PRADC1, LINC02971, BLTP3A,
EGFLAM, ENSG00000267395, CNOT11, LINC01376, AL358933.1, RCAN2, NLE1, ENSG00000275294, SRCAP, BAIAP3, ENSG00000233333, DNAJC10, ZNF626, C12orf60, KHK, ENSG00000227492, FRMPD1, SRSF5, C22orf15, TBC1D5, KRTAP4-6, KLHL33, GTF2A1-AS1, ENSG00000280221, GET4,
C1orf159, IQSEC1, NAA50P2, LLPH-DT, CYB5R3, PDE4D, CNPPD1, ARID3C, TOP1MT, MT-ND6, INPPL1, ZNF367, PPP3CB-AS1, QARS1, H4C11, AL117378.2, SH3TC2, AC079328.2, ZBTB7A, AL031848.2, ZNG1B, AMDHD2, PIN1-DT, PPAT, IGKV6D-41,
TOR3A, KIF26B-AS1, AL691482.3, LINC01812, MAGEB2, ABHD14A-ACY1, ENSG00000268400, UBFD1, PRDM2, C10orf143, LOC107984827, SLC37A1, VANGL1, PSMD7-DT, ZFP91, MLST8, JUND, ENSG00000234695, HMX1, PRRC2B, LPGAT1, HCLS1, PRKD3, MIR203A, AL354707.1,
TTLL1, ENKD1, FGFRL1, RETREG1, SCNN1G, DNAJC5, DOLPP1, TTC29, PPM1L, SMIM5, FAM50A, GRIK4, LXN, LINC00619, SORBS2, NIPAL4, ENSG00000255326, PRDM14, SPRY2, AC018653.1, FAM167A, S1PR2, ATF6-DT, PEX10, B3GAT3,
MAT2A, BRIP1, HIF1AN, LLPH, CD200, ENSG00000235166, WDCP, GTSF1L, IVL, RPL37, MIR554, SSB, WNT2, PBX1-AS1, UNC79, RUNX1T1, LRRC40, ENSG00000260990, LINC01790, SLC48A1, GREM1-AS1, SNX30, ARNT2, CCDC177, AC099329.2,
EPB41, KLC3, ARHGAP23, ZNF577, ENSG00000272888, TERF2, RACK1, ZNF252P-AS1, ENSG00000238287, MIR3678, RNA5S12, SNTG2, HDAC6, KIF21A, SCARA3, MLYCD, DDX43, NAGPA-AS1, MDH1B, ENSG00000267147, TGOLN2, ENSG00000267629, LOXL3, SNORA10, RPS6KB2,
SLC9A5, ENSG00000252408, ENSG00000248538, AC091179.1, FSCN1, TTI2, EWSR1, TMEM116, ENSG00000232599, SLC25A43, STEAP4, STX2, ENSG00000253125, ENSG00000253196, LGALS8, INO80E, AP005482.2, USP32, EEF1D, PLEKHF1, NRAV, ENSG00000229970, C18orf54, ENSG00000220347, ENSG00000280138,
AL139099.1, TRERF1, CYTOR, RNU6-784P, ENSG00000258658, OBSL1, SLC2A4RG, PIGBOS1, RMI2, LRRC37A5P, LINC00922, ENSG00000258215, MID1, USP2-AS1, PDXP-DT, RGS20, AC016027.3, ENSG00000236255, MOCS1, NKAPD1, ADD2, ENSG00000254275, CHST3, NCK2, ENSG00000261459,
TAX1BP1, CFAP36, RNA5SP373, ENSG00000279979, MPC2, LSM1, NRXN1-DT, LAMC3, LINC01090, PDK4, ENSG00000257052, STK38L, LINC01978, THAP1, ENSG00000241362, SEMA3D, MIR449C, AC092839.2, ENSG00000279022, STXBP2, ENSG00000274798, CDV3, BAZ2B, EEF1AKMT2, TJP3,
PHLDA3, ZNF300, ENSG00000256540, NFE4, ANKRD55-AS1, FAM218A, ENSG00000261235, NCOA6, FGD4, ENSG00000279482, ARHGEF37, WDFY3-AS2, ENSG00000236591, TLE5, Z99572.1, SNORD114-28, TSPAN6, MTERF2, ENSG00000273724, AC087292.1, ENSG00000256591, EMG1, MIR124-2HG, USP3, DEGS2,
ZNF623, CFAP69, COPS5, SC5D, DDIT4-AS1, SH3RF1, FRRS1, TICAM1, C2, RASD2, AL139287.1, ZNF140, RNF222, AL031710.2, MIR3935, HNRNPH1, SDHAF4, AP002856.2, GOLGA3, GNA15, AC008572.1, ANO10, RNA5SP111, HORMAD2, DEFB135,
AP001178.1, HOXA11, ZNF215, LINC01582, AC002310.2, NEK6, ZNF322, KCNIP1, ZSWIM1, ENSG00000250600, ERCC1, LINC00857, GRIPAP1, LINC00592, SAAL1, TMEM169, NODAL, VPS18, FST, ENSG00000272172, LOC100505942, CLN6, FGF5, GALM, ENSG00000100101,
CENPK, TNFSF14, LFNG, ENSG00000163156, COMMD8, DHDDS, SACK1H, TYMS, RNA5SP531, ATP5F1D, CD24, LINC01864, ADGRG7, DDX11, TP53, DUSP7, DBX2, ZNF280B, NMRAL2P, NUP93, PPIP5K2, ENSG00000234076, RAPGEF2, RSL1D1, LINC01124,
RTN1, RPP30, TMEM123, ENSG00000274827, TNKS, SCAF8, RNASE4, LINC00691, CAMK1G, ZNF778-DT, PRPS1, LINC01117, ANKRD34A, CDC42EP1, CTDP1-DT, MTURN, MAGEA12, PIGU, NCBP3, NEUROD4, HES4, AL512488.1, ENSAP1, GLG1, ENSG00000214289,
MIPEP, IL17B, ENSG00000272865, WDR91, FAM76A, CYGB, HMGB2, RNF44, ZNF416, SDF2, AL645939.4, TTC23, LRRIQ1, PLB1, ALDH18A1, AC003092.1, ENSG00000268889, CLCN4, CSPG4, ARPC5L, AC040914.1, MAPKAPK3, HORMAD2-AS1, RPL7P43, DRD2,
DPY19L2P2, ADM2, AC243960.3, SIRT5, GNA15-DT, SLC12A9, S100PBP, AC010327.5, ENSG00000249540, OR7E14P, METTL14, SH3D19, AL139286.2, SUCLG2, LINC00607, BASP1-AS1, VPS72, CDH4-AS1, VPS33B, UGGT2, ZFPM1, ENSG00000278592, HOOK2, LINC02985, POLR2J2-UPK3BL1,
ENSG00000280217, ENSG00000272662, ENSG00000238279, NDUFB6, DCAF13, HMGN5, CACNB4, DUSP1, CHL1-AS1, AL683813.1, ZBTB49, CDC20-DT, AMPD2, FRMD4B, CSGALNACT1, ABHD16B, TOP6BL, RAB25, ENSG00000224128, AMMECR1, PRPSAP1, ZNF318, DMTN, LIPE, EBF4,
RAPH1, LERFS, SLC25A46, DSCR9, C1orf53, ENSG00000260282, STEAP2-AS1, SMIM14-DT, MRNIP, ENSG00000196741, IL6ST, ADNP2, IGF2, RNA5SP152, TM2D3, SMARCAD1-DT, CCDC77, SFRP2, OGG1, AC015802.1, KCNJ10, MAP6D1, RPSAP52, AL021707.8, ATF6B,
RN7SL600P, RNF217, ROGDI, HOOK1, CDKL3, LINC01108, MIR4492, KRT6B, DERA, VANGL2, ENSG00000257097, DPYD, EIF5A, OS9, LRRC20, RINT1, CPA6, LARS1, ZNF474-AS1, ONECUT1, ATP6V1G2-DDX39B, ENSG00000280193, PLXNB1, VAV2, LOC124905119,
AC145285.6, TST, ZNF724, ENSG00000260350, PTAR1, ATP6V1E2, CENPF, AC091965.1, AC027449.1, FBXL12, PRR36, SMC6, TIMM9, SNAPC5, TBC1D2B, SEMA4F, PNRC1, AC009806.1, KIAA1755, RSPO1, PLEKHA8P1, FKBP14, ELOA-AS1, MIR6860, RARS1,
RUVBL2, TMPRSS15, ETNK2, TNFRSF11B, ENSG00000230216, RN7SL688P, CEACAM6, IWS1, RAB11FIP4, ENO1, CTHRC1, PPM1G, XPO4, PRDX1, AP000347.2, TMCC1-DT, TRIM6-TRIM34, AC114730.1, LINGO1, DNAJC2, ALG5, KLHL42, WDR24, IL17RA, CDC37L1,
RPLP2P4, ENSG00000250815, SNX14, MIR657, CRY1, RPS15AP30, LINC01010, HYPK, RABL6, CAD, PGF, RPL30, ARSK, SPTSSB, AC091045.1, CDH8, AL136982.7, SCARB1, FREM1, FBXO27, C1RL-AS1, POLR2I, ANPEP, ENSG00000226652, MEF2C-AS1,
CDCA8, ENSG00000269307, AC020656.2, ZFAND3-DT, LOC112268411, PLEKHG1, TMEM161A, CAPRIN2, RP1, PIK3CD-AS2, ZEB2-AS1, RSBN1, ENSG00000273249, ENSG00000233396, ENSG00000203435, INTS4, IKZF3, CNKSR2, AL451137.2, TERC, ARIH1, CREBRF, FEV, SRRM2-AS1, DDX51,
ENSG00000258404, JAK2, TMEM97, MIR4767, AL513314.1, CEP15, HDGF, TINF2, XPO1, TMEM14A, PITPNA-AS1, ENSG00000243675, TBC1D22A, NAMPT, SAP18, MST1R, RNA5SP63, IFIT1, FBXO10, POLG2, COL14A1, BTF3L4, EMILIN3, CST6, DNM3,
AC135166.1, PSMD14, ISCU, DBF4B, IRX2, ASXL2, CFAP210, SLC38A6, ZNF391, LGALS12, CCDC102A, AC015849.2, EIF3E, LOC107984851, LINC02026, GSX2, ENSG00000277994, EDC4, CERS1, ZFAND4, FAM174B, METTL14-DT, GLMP, HSD17B14, NCBP2,
ENSG00000262587, ROBO3, ZNF524, TXNL4B, LOC105372725, RNY1, BRPF3, RAD51B, MRFAP1L1, CDCA2, HTATIP2, CXCR1, CLASP2, ABCB6, SLC25A30, RAPGEF3, VWA3B, ENSG00000269921, KRT8, U47924.2, ENSG00000278144, MYH9-DT, ESR2, ENSG00000272894, SNAI2,
ZNF608, PEX6, EIF3A, IRF2BP2, CENPQ, ENSG00000267146, PRANCR, KDELR2, TMEM231, VCPIP1, SMAP1, CHEK1, SARS2, AC104506.1, RPL7L1P8, DNAH8, CCDC85C, HIST2H2AA4, ENSG00000235382, CYBA, CCDC24, PSMD11, KHDC1-AS1, INTS11, APOBEC3H,
EGR2, DAW1, LINC02418, PARM1, MATN3, ENSG00000257303, ENSG00000259687, FAM185A, C1S, KLF13, ENSG00000234789, RPL31P25, MRPL16, PABIR3, PUM2, DSP-AS1, LOC124903418, ZNF800, MIR4449, ENSG00000233487, ZNF750, AC090409.1, BEST3, CNBD2, STRN3,
LINC00964, ZNF425, PCLAF, SEC14L4, ENSG00000280041, RPL22L1, KATNA1, CEMIP2, TTC12-DT, LOC124909425, MEPCE, ARMC2, DUS4L, CGB7, ENSG00000249240, AC005746.2, ZFHX4, ENSG00000260057, AC010201.1, KRT19, CNPY4, ENSG00000261303, ENSG00000265342, AMPH, ADIPOQ,
MATCAP2, TPMT, POLR3K, SRR, ANAPC4, LOC124900339, COX15, WIPF1, AC104564.4, ANXA8, SACK1G, ZSWIM8-AS1, AC013652.2, AIF1L, PRSS27, PARP3, UBQLN4, ENSG00000267299, AIMP1, RAB4A, COX14, ENSG00000179277, ENSG00000261190, CHST14, AL138767.1,
TBL2, ATF7, RNASEH2B, LOC646548, LINC02846, SNORA64, AC027243.1, CT66, ENSG00000251363, TEKT1, SLCO5A1-AS1, FGF2, ENSG00000234436, FOXP4-AS1, PYGM, GLDN, ENPP4, CEBPA, MYO18B, ENSG00000164393, CRABP2, ENSG00000239556, SPRING1, MTCO3P31, GSTA4,
TCF7L1, AC010997.5, MTMR1, AC087741.1, AC025423.1, ENSG00000230165, RNU6-564P, KCNJ3, UBALD2, AC093620.1, SNX33, ENSG00000253507, EFHD1, ST7L, RAD51AP2, TCAP, LOC101927822, CEP41, LOC124900212, PERP, ZNF532, LINC03033, THOC5, DCTN6, AC011990.1,
CCND3, GTF3C6, AGPS-DT, ENO4, SHROOM2, ENSG00000216775, SBDSP1, PUM3, MYO5C, CALCOCO1, CHMP4A, SESTD1, ZPR1, ENSG00000230295, ENSG00000279569, DDX19A, MDK, STAT2, SSPN-AS1, RNF4, ENSG00000237854, ENSG00000279450, RPL7AP6, RBPJL, AL445647.1,
FICD, H2AC7, ZFAND2A, CACYBP, SLC27A1, PLK3, RORA-AS1, AMPD3, P4HA2, ENSG00000259060, R3HCC1, C2orf42, ZNF415, DAZAP2, ZNF528, SHISA2, EIF2D, RN7SKP289, GJC1, AC093523.1, USP34-DT, SENP2, RPL7AP4, KIF23, AGBL3,
KIAA0319L, LINC02223, GSK3B, CHST10, ENSG00000247311, ENSG00000279086, ENSG00000169075, TTC31, SNAPC3, NKX2-4, TMEM39B, ZBTB33, ENSG00000279809, LENEP, DZIP3, ENSG00000280302, AC034102.3, ACVR1, RNU6-1013P, RNPEP, CRAT37, SLC30A2, MECR, PROM1, ZNF33A,
ENSG00000248231, ENSG00000250529, SNORA49, ENSG00000224666, AC009478.1, PDPN, VPS28, KCTD20, GNMT, SLF1, ZNF19, PDE2A, ACSL6, PEX2, AMIGO3, HMGN3, CEP57, ENSG00000253582, SF3A3, ENSG00000259635, RPS24P12, HSD17B6, MAGOH-DT, PDXDC2P-NPIPB14P, AKT1,
BLOC1S1, ENSG00000282995, AP003555.1, COL9A3, USP48, TSNAX-DISC1, MED24, TTC14, EGFL8, SYNE1, ENSG00000240875, SCNN1B, AJ011931.1, CDKN1B, LINS1, ENSG00000259577, DEPDC1-AS1, ENSG00000274346, AL355112.1, RGS5-AS1, PIGP, LSM8, AQP4-AS1, FADS2, LMNTD2,
NKX3-1, NDFIP2-AS1, EXT1, EYA2, CA15P1, NDUFS8, AC016586.1, CAPNS1, ZNF717, TLK1, LUARIS, ENSG00000231793, PEX3, PRRT3, RASGEF1C, TMEM150B, LHFPL6, AC026202.2, VAPA, TMEM184A, JAKMIP2, AP001062.1, UBE2H, SNX30-DT, METTL21A,
PGD, AL161431.1, ACBD7, PLAT, KCNJ5-AS1, TUG1, POLG, SDC1, SLC29A2, OFD1, FLNA, MRPS16, SDHA, CBFA2T2, CASP7, TOPORS, AC013726.1, RNU6-928P, UGDH, RIBC2, MIR548M, AC109462.1, BCAR3, ENSG00000279283, LYST,
ZNF585A, GNAO1, ENSG00000283208, ZNF622, NDUFB9, CDCP1, SDCCAG8, FZD6, CHD9NB, AXDND1, DIP2C, SIGLEC15, DUSP11, ENSG00000258568, ENSG00000224505, CREB5, FAM230C, ZNF496, DOHH, HYAL3, ADH5, HEATR6, PPP3CA, ABCC3, LRIG2,
SCAND3-AS1, AMZ1, ATG4C, ENSG00000261242, RNA5SP89, LOC101929470, SMAD2, PPP2R3C, SEC24B-AS1, SEH1L, PPP1R7, ADAM28, ZCCHC9, FIBP, AC079949.2, PRKN, ZNF329, PLXNB3, NOD1, ANKRD18B, RAB4B, DUSP12, GCNT2P1, ABCB7, COL17A1,
AC016526.4, GSTO1, HYMAI, MACF1, MIR302D, ZCCHC10, RNF157-AS1, MAP3K20-AS1, IGFBP3, RNF123, DENND10, MCMDC2, SIN3A, PHAX, FLG-AS1, AC113418.1, ENSG00000269476, DNPEP-AS1, BSCL2, KIF6, NEURL1B, LOC122526780, TSHZ2, ZDHHC2, PGM2L1,
TGFBR3, NFIB, AC121761.2, LNCMB1, CCNL1, PSMD7, HSPA14, HSD3B7, ENSG00000203804, CMTR1, RBM12B, COL5A3, RPP38-DT, AC008972.1, SLC26A10P, DMPK, GLIPR1L1, RNU4-28P, HEXD, BRIX1, RN7SL531P, ENSG00000271970, MIR30A, PTPRN, NSL1,
SNRNP70, SFN, PRICKLE1, F2R, AC010326.3, TRAM2-AS1, DNAJB1, ATXN2-AS, FTH1, ENSG00000251484, FDXACB1, ZNF185, CTH, POLE2, RAD17, HOXB2, PLOD3, CCDC174, MIR301B, MIR219A1, ZNRF2, ZNF486, COA6-AS1, LRRC8E, RNU6-715P,
GUSBP5, COX6B1, MIR9-1HG, NUPR1, AL353771.1, UQCRC1, MIMS1, LINC01227, ATP5F1A, PSPC1, YIPF1, NDRG3, EFNA4, DRAXIN, GINS4, PHACTR3, LINC02014, CT75, NAPRT, PLA2G12A, THUMPD1, GOLGA8A, ENSG00000255864, KAZALD1, IL33R,
SPESP1, WARS1P1, ATG9B, CSF1, AP000892.1, PNPLA3, CXCR6, RNA5SP40, FLOT1, PHRF1, S100A9, ANXA7, UQCC6, LINC01960, NPR3, ENSG00000273297, CDC7, ENSG00000232554, FSTL1, OXNAD1, ZBTB20, ZMYND19, DACT2, MRPS12, RNU6ATAC11P,
EFCAB6, TRIM36, GLYCTK, ENSG00000261420, LINC01012, NOP56, ENSG00000242147, BICD1, EFCAB10, SLC25A36, MAP2K7, ARLNC1, ZNF780B, AC132872.1, XKR9, GPX3, LINC02955, HIRIP3, ENSG00000260729, CERK, CYP27B1, MIR7-3HG, ENSG00000273137, CCDC7, MIR4425,
ADAMTS5, CSNK1G1, TGM2, AC005344.1, SPMIP4, MIR3646, ATOSB, PTGIR, AC060766.4, RDH11, AC004053.1, AP3B2, RN7SL176P, ENSG00000260927, LETM1, ICA1, OTX2, TOX2, MIR4435-1, SHE, AC026191.1, SNED1, PSME3, PIR, BOD1,
ANKIB1, IP6K3, ENSG00000233858, PRC1, SKP1, ATP6V0B, WDR19, AP000769.2, ZNF321P, JOSD1, INTS6L, MRPL19, ENSG00000227177, VCF1, RPS18, NDUFAF4, EIF6, LAG3, ENPP5, ENSG00000214111, ID1, HEMK1, RN7SKP276, CEP170B, ARMCX3,
SLC12A2, EMC4, E2F4, LINC02941, RNU6-952P, S100A10, SLC6A3, UBE2G2, ENSG00000234961, CDK1, EMSY-DT, LINC01366, ABI2, ENSG00000257355, CEACAM16-AS1, MYL5, ATF1, ENSG00000230438, ZP3RP, NEDD4, FGD1, CD3D, CCDC93, PPIC, LINC01876

Factor: SMAD3 (SMAD family member 3)
